Organism: Gallus gallus
Source: Gene Ontology annotations
Aspect: biological process
Evidence codes: IEA electronic annotation

Genes annotated directly (1):
- FOXJ2 (forkhead box J2): involved in, IEA

GO term: negative regulation of blood vessel endothelial cell differentiation
Any process that stops, prevents, or reduces the frequency, rate or extent of blood vessel endothelial cell differentiation.
Identifier: GO:0110059
Parent terms: is a negative regulation of endothelial cell differentiation; is a regulation of blood vessel endothelial cell differentiation
Regulates: negatively regulates blood vessel endothelial cell differentiation
